Curated Gene Ontology annotations of one organism
Evidence codes: ISS sequence or structural similarity

cytoplasm (cellular component, GO:0005737)
- sctL (Type 3 secretion system stator protein): located in, ISS

Organism: Ensifer fredii
